Set: spine
Species: Homo sapiens
Database: Harmonizome dataset GeneRIF Biological Term Annotations
Description: A small membranous protrusion, often ending in a bulbous head and attached to the neuron by a narrow stalk or neck. (Gene Ontology, GO_0044309)
Set type: biological term
Association: gene-biological term associations from literature-supported statements describing functions of genes
Measurement: association by literature curation

Genes (110):
- FRMPD4 (FERM and PDZ domain containing 4)
- TNFSF11 (TNF superfamily member 11)
- RTN4 (reticulon 4)
- ADIPOQ (adiponectin, C1Q and collagen domain containing)
- HOXD4 (homeobox D4)
- LTF (lactotransferrin)
- ARF6 (ARF GTPase 6)
- DBN1 (drebrin 1)
- AHSG (alpha 2-HS glycoprotein)
- SPTBN1 (spectrin beta, non-erythrocytic 1)
- IL6 (interleukin 6)
- ICAM5 (intercellular adhesion molecule 5)
- SLC12A5 (solute carrier family 12 member 5)
- IL1RN (interleukin 1 receptor antagonist)
- VASP (vasodilator stimulated phosphoprotein)
- RET (ret proto-oncogene)
- NTRK1 (neurotrophic receptor tyrosine kinase 1)
- NFATC4 (nuclear factor of activated T cells 4)
- ESRRA (estrogen related receptor alpha)
- PTH (parathyroid hormone)
- DKK1 (dickkopf Wnt signaling pathway inhibitor 1)
- FNBP1 (formin binding protein 1)
- CSNK2A1 (casein kinase 2 alpha 1)
- DSTN (destrin, actin depolymerizing factor)
- IGF1R (insulin like growth factor 1 receptor)
- THBS1 (thrombospondin 1)
- NGF (nerve growth factor)
- CDKL5 (cyclin dependent kinase like 5)
- MAPK8 (mitogen-activated protein kinase 8)
- VHL (von Hippel-Lindau tumor suppressor)
- STK24 (serine/threonine kinase 24)
- GLUD1 (glutamate dehydrogenase 1)
- CDK5 (cyclin dependent kinase 5)
- ARHGEF25 (Rho guanine nucleotide exchange factor 25)
- NPPB (natriuretic peptide B)
- SYNPO (synaptopodin)
- MECP2 (methyl-CpG binding protein 2)
- ACTA1 (actin alpha 1, skeletal muscle)
- MAPT (microtubule associated protein tau)
- OPHN1 (oligophrenin 1)
- VDR (vitamin D receptor)
- FGF23 (fibroblast growth factor 23)
- ALOX12 (arachidonate 12-lipoxygenase, 12S type)
- DPYSL2 (dihydropyrimidinase like 2)
- CLCN7 (Cl-/H+ antiporter 7)
- LMNA (lamin A/C)
- INS (insulin)
- NUMB (NUMB endocytic adaptor protein)
- SFRP4 (secreted frizzled related protein 4)
- CSNK2A2 (casein kinase 2 alpha 2)
- PSEN1 (presenilin 1)
- GPRC6A (G protein-coupled receptor class C group 6 member A)
- MIRLET7I (microRNA let-7i)
- H19 (H19 imprinted maternally expressed transcript)
- FMN2 (formin 2)
- WASF1 (WASP family member 1)
- CYP3A7 (cytochrome P450 family 3 subfamily A member 7)
- GRIN3A (glutamate ionotropic receptor NMDA type subunit 3A)
- CHMP2B (charged multivesicular body protein 2B)
- HMGN3 (high mobility group nucleosomal binding domain 3)
- FLNB (filamin B)
- NFKB1 (nuclear factor kappa B subunit 1)
- QPCT (glutaminyl-peptide cyclotransferase)
- SOST (sclerostin)
- P2RY1 (purinergic receptor P2Y1)
- BAIAP2 (BAR/IMD domain containing adaptor protein 2)
- FMR1 (fragile X messenger ribonucleoprotein 1)
- BMP4 (bone morphogenetic protein 4)
- KL (klotho)
- RANBP2 (RAN binding protein 2)
- MIR221 (microRNA 221)
- IAPP (islet amyloid polypeptide)
- NF1 (neurofibromin 1)
- COL1A1 (collagen type I alpha 1 chain)
- RCAN1 (regulator of calcineurin 1)
- ADAM10 (ADAM metallopeptidase domain 10)
- LAMA2 (laminin subunit alpha 2)
- ESR1 (estrogen receptor 1)
- VCP (valosin containing protein)
- CLEC2D (C-type lectin domain family 2 member D)
- ESR2 (estrogen receptor 2)
- DLG4 (discs large MAGUK scaffold protein 4)
- SELENON (selenoprotein N)
- PPARG (peroxisome proliferator activated receptor gamma)
- MTHFR (methylenetetrahydrofolate reductase)
- IGF1 (insulin like growth factor 1)
- SSH1 (slingshot protein phosphatase 1)
- MEF2C (myocyte enhancer factor 2C)
- TNFRSF11B (TNF receptor superfamily member 11b)
- BMP7 (bone morphogenetic protein 7)
- TSC1 (TSC complex subunit 1)
- TNF (tumor necrosis factor)
- TSC2 (TSC complex subunit 2)
- RAB8A (RAB8A, member RAS oncogene family)
- ITSN2 (intersectin 2)
- APP (amyloid beta precursor protein)
- ARHGAP32 (Rho GTPase activating protein 32)
- ATRX (ATRX chromatin remodeler)
- PYY (peptide YY)
- MTOR (mechanistic target of rapamycin kinase)
- SRGAP2 (SLIT-ROBO Rho GTPase activating protein 2)
- APOE (apolipoprotein E)
- SLC9A5 (solute carrier family 9 member A5)
- VEGFA (vascular endothelial growth factor A)
- UQCC1 (ubiquinol-cytochrome c reductase complex assembly factor 1)
- TGFB1 (transforming growth factor beta 1)
- KALRN (kalirin RhoGEF kinase)
- LRP5 (LDL receptor related protein 5)
- ASCL4 (achaete-scute family bHLH transcription factor 4)
- BMP2 (bone morphogenetic protein 2)
